Spindle Cell Hemangioma
Homo sapiens, Harmonizome dataset DisGeNET Gene-Disease Associations

Link: https://www.disgenet.org/browser/0/1/0/C1304508
Set type: disease
Association: gene-disease associations curated from genetic association studies
Measurement: genetic association by data aggregation from genome-wide association and other genetic association studies

Genes (65):
AGRP, ALB, AMH, ANXA5, ARTN, CASP1, CCHCR1, CD34, CHRNA7, CRP, CTLA4, DUOX2, EMX2, FOXP3, GORASP1, GRN, HIF1A, HLA-A, HNRNPA2B1, IDH1, IDH2, IFNG, IL10, IL17A, IL17D,
IL1A, IL1B, IL2, IL27, JAK1, MAP1B, MT-CO1, MT-CO2, MT-ND4, MYDGF, NLRP3, NOS3, NUCB2, PDE8B, PECAM1, POMC, POR, PPARG, PRKAA1, PRKAA2, PRKAB1, PRL, PTGS1, PTGS2, RBP4,
RELA, SELENBP1, SHBG, SHH, SIX3, STAT3, SYT1, TNF, TP53, TPO, TSHR, TXNRD2, WNK1, XBP1, ZFP36
